Gene list: Opioid proenkephalin pathway
Species: Homo sapiens
Database: Harmonizome dataset PANTHER Pathways
Link: http://www.pantherdb.org/pathway/pathDetail.do?clsAccession=P05915
Set type: pathway
Association: protein-pathway associations from curated pathways
Measurement: association by literature curation

Genes (16):
- ADCY2 (adenylate cyclase 2)
- ADCY7 (adenylate cyclase 7)
- GNAI1 (G protein subunit alpha i1)
- GNAI2 (G protein subunit alpha i2)
- GNAI3 (G protein subunit alpha i3)
- OPRD1 (opioid receptor delta 1)
- PDYN (prodynorphin)
- PENK (proenkephalin)
- SNAP23 (synaptosome associated protein 23)
- SNAP25 (synaptosome associated protein 25)
- SNAP29 (synaptosome associated protein 29)
- STX3 (syntaxin 3)
- VAMP1 (vesicle associated membrane protein 1)
- VAMP2 (vesicle associated membrane protein 2)
- VAMP3 (vesicle associated membrane protein 3)
- VAMP8 (vesicle associated membrane protein 8)
